Relations of Homo sapiens C2orf49 in curated interaction databases, through Pathway Commons

C2orf49 interacts with ACTR6 (BioGRID) [PMID 33961781]; ANO4 (BioGRID) [PMID 33961781]; APP (BioGRID) [PMID 21832049]; ASCL3 (BioGRID) [PMID 33961781]; ATF1 (BioGRID) [PMID 26344197]; ATXN1 (IntAct) [PMID 32814053]; AUH (BioGRID) [PMID 35831314]; DDX1 (BioGRID) [PMID 22939629, 29395067, 33961781, 35831314]; DDX39B (BioGRID) [PMID 35271311]; E2F4 (BioGRID) [PMID 35253629]; EGFR (BioGRID) [PMID 28065597]; FAM98B (BioGRID) [PMID 22939629, 33961781, 35831314]; FUS (BioGRID) [PMID 26344197]; GLI2 (BioGRID) [PMID 33961781]; HNF4A (BIND) [PMID 14988562]; HNRNPD (BioGRID) [PMID 26344197, 35831314]; MDC1 (BioGRID) [PMID 22990118]; MICU2 (BioGRID) [PMID 33961781]; MSGN1 (BioGRID) [PMID 33961781]; MYC (BioGRID) [PMID 35013218]; MYCN (BioGRID) [PMID 35013218]; PIN1 (BioGRID) [PMID 33961781]; PNN (IntAct/BioGRID) [PMID 30021884]; PRMT1 (BioGRID) [PMID 34728620]; RAF1 (BioGRID) [PMID 36244648].
C2orf49 interacts with RNASE1 (IntAct/BioGRID) [PMID 28514442, 33961781]; RTCB (BioGRID) [PMID 22939629, 33961781, 35271311, 35831314]; RTRAF (IntAct/BioGRID) [PMID 22939629, 30021884, 33961781]; SNRNP40 (BioGRID) [PMID 37689310]; STK39 (IntAct/BioGRID) [PMID 30021884]; STYX (IntAct/BioGRID) [PMID 28007894]; TAGLN (IntAct) [PMID 32774160]; TMOD1 (BioGRID) [PMID 33961781]; TRIM54 (IntAct/BioGRID) [PMID 31391242]; WFS1 (IntAct) [PMID 32814053]; YWHAE (BioGRID) [PMID 35271311]; YWHAG (IntAct/BioGRID) [PMID 28514442, 33961781]; YWHAQ (IntAct/BioGRID) [PMID 28514442, 33961781]; YWHAZ (IntAct/BioGRID) [PMID 28514442, 33961781]; ZRANB1 (BioGRID) [PMID 35944360].
C2orf49 is affected by manganese(2+) (IntAct) [PMID 14681455, 21311021, 24608264, 24870230].
C2orf49 is in a complex with DDX1 (IntAct/CORUM) [PMID 14681455, 21311021, 24608264, 24870230]; FAM98A (IntAct) [PMID 14681455, 21311021, 24608264, 24870230]; FAM98B (IntAct/CORUM) [PMID 14681455, 21311021, 24608264, 24870230]; RTCB (IntAct/CORUM) [PMID 14681455, 21311021, 24608264, 24870230]; RTRAF (IntAct/CORUM) [PMID 14681455, 21311021, 24608264, 24870230]; ZBTB8OS (IntAct) [PMID 14681455, 21311021, 24608264, 24870230].